Gene list: PI4KA
Species: Homo sapiens
Database: Harmonizome dataset Pathway Commons Protein-Protein Interactions
Description: phosphatidylinositol 4-kinase, catalytic, alpha. This gene encodes a phosphatidylinositol (PI) 4-kinase which catalyzes the first committed step in the biosynthesis of phosphatidylinositol 4,5-bisphosphate. The mammalian PI 4-kinases have been classified into two types, II and III, based on their molecular mass, and modulation by detergent and adenosine. The protein encoded by this gene is a type III enzyme that is not inhibited by adenosine. [provided by RefSeq, Sep 2014] (NCBI Entrez Gene Database, 5297)
Link: http://www.ncbi.nlm.nih.gov/gene/5297
Set type: interacting protein
Association: protein-protein associations from low-throughput or high-throughput protein-protein interaction data
Measurement: association by data aggregation

Genes (959):
DNM2, NAPA, HBZ, IPO4, NUP210, MYL4, CBX3, PSMA2, RPL8, PHF5A, CD81, RPS25, HSPE1, SDHA, PRKDC, HNRNPA1, NUDT21, PRPF4, EPB41, DBN1, AHNAK, COPA, G3BP1, SF3B3, SRM,
RPL35, ITGB3, AKAP8L, ATP2A2, ECPAS, TUBB4A, UBE2N, MYH10, PSMA3, APRT, SEPTIN11, SARS1, RPS28, AURKB, LSM12, ARL2, ATP5ME, ILF2, RAP2B, GTF3C3, ANXA1, SET, PHGDH, DHX30, KRT8,
HNRNPD, GMPS, EMG1, CCT6A, MBD3, NUDC, ERLIN1, CLPX, SNRPF, PSMG2, TPR, FLOT1, CLIC2, SLC25A21, EPS15, RPL13, DDX3X, YWHAE, EIF4E, SEPTIN7, HSP90AA1, CSNK1E, ATAD3A, SDHB, PSMA7,
CCT8, IQGAP1, CCT3, RAVER1, TARS1, ARAP1, NAPG, SCO2, CCT2, TFAM, RPS14, ARHGAP21, VPS28, SLC25A3, TGM2, FLNA, PTBP1, CAND1, POLR1C, TP53, MRPL19, IGHG1, AK2, PAFAH1B3, MCM4,
STRAP, PDCD5, GTPBP4, SCAP, HNRNPA2B1, SLC25A22, ARF1, VTN, PCBP1, MBNL1, STUB1, POLR2C, C1QBP, UCK2, PPP1R12A, RPS23, HNRNPU, RPS2, MTA2, MSI2, GSTO1, GSTP1, MAD2L1, RSU1, SLC25A33,
MYBBP1A, RAB7A, AP2A1, EIF3I, MEMO1, HIGD1A, MLF2, PSMC6, IPO5, FASN, PSME3, DECR1, CDIPT, EIF3K, RPL24, MYL6, MARS1, CCDC85C, HNRNPH1, HNRNPF, MGME1, PFKL, MSN, SMARCA5, DNAJB1,
ESYT1, HMGB1, TYMS, EIF3A, ACTN4, RPL10, PRMT1, EIF2S3, H1-4, MACF1, SAR1B, DDX6, PAICS, SRSF9, FKBP4, PRDX3, EPS15L1, SSR1, SLC3A2, MRPL13, SF3B1, CNN2, LRRC59, SNX3, PUF60,
MIF, RPLP0, ITM2C, SLC25A12, AP1G1, DDOST, RACK1, PPIA, RPL26, RPS13, PSMD2, HSPB1, RPL29, PCBP2, SEC24C, NUP155, RPL15, CCT7, IFIH1, VCP, UBR4, CSE1L, SEPTIN9, KARS1, RPLP2,
DNAJC7, YBX1, CDC42EP1, ESYT2, SNU13, INPPL1, TALDO1, PDLIM5, GALE, GNB1, TOMM70, ALYREF, KRT31, PRPF19, RPSA, TRAP1, CLNS1A, NONO, ARPC3, MYL12B, FBL, RAB11B, FLOT2, ARPC4, KRT6A,
PRKCI, ATXN10, ELOC, PRDX1, CFL1, SCRIB, SRP14, PIK3R2, PRPS2, FUBP3, ARCN1, SF1, PSMB3, CHMP4B, NDUFA8, YWHAZ, EIF3H, VDAC1, HBE1, NDUFV2, RAP1B, USP15, DDX17, YWHAB, HIP1,
BSG, TTC9C, CD7, PPT1, HNRNPAB, MRPS6, PHB1, PRPF8, NUP205, SNRNP70, ITGA5, SRPRB, G6PD, PYCR1, RPL23A, DNAJB11, STIP1, PSMB5, ENO1, PSMA6, LONP1, SRSF3, TUBB2B, TIMM13, CAPZB,
BUB3, RPL30, RPL36, GP1BB, NHP2, HUWE1, ESD, TLN1, FLNC, PPID, SLC1A5, CLTC, UBE2NL, S100A11, RAC2, DDX47, PDAP1, RPL22, ACOT13, PGAM5, CAPNS1, ERP44, SLC25A4, HACD3, RAB10,
SPTLC1, LCP1, RPL23, RARS1, IRAK1, SRP9, UBL5, SSR3, RAB18, STMN1, MRPS23, PICALM, ATP5MK, APOE, PPP6R3, MTNR1B, PSMD12, HIP1R, CIRBP, COMT, ACAT1, DIAPH1, HNRNPH3, RPL4, ALDOA,
EMD, SDCBP, LSM3, PFKP, THOC2, RFC3, DYNC1H1, SLC25A1, PABPC4, PFN1, ST13, KPNB1, CSNK1A1L, EIF4G1, TUBB6, DDX1, MAP4, FN1, CAPRIN1, PPP2R5E, ABCF1, KHSRP, PGK1, RBM3, DAZAP1,
H3-4, HBA2, RAB5C, DARS1, U2AF2, GCN1, SEC61A1, STRN4, NTPCR, RPA1, DDX42, ATP5F1A, PCM1, CNOT1, EIF3F, ITGAV, ITSN2, PRPF3, SLC39A7, DHX15, ACOT8, PPP2CA, RPL5, RPN1, EDC4,
HADHA, YES1, MAPRE1, XRCC6, ATP5PO, NRF1, MTHFD1, XPO5, HAO2, MAGED1, HSD17B10, RNF40, ASPH, PDCD6, NDUFA9, GALK1, CHCHD3, NUP93, MDH2, TIAL1, CLTB, SNRPE, HSPA4L, TTLL12, YARS1,
HARS1, PUM1, LIMD1, GTF3C5, PAFAH1B2, PYCR2, PITPNA, LCK, IGF2R, PSMD13, PELP1, HNRNPR, UBAP2L, ANXA2, H2BC13, IDI1, CLN6, PSMB2, ANKHD1, RPL14, LMNA, RPL27A, MRPL43, SEC22B, KIDINS220,
GART, EIF3C, TRAFD1, CYCS, PCNA, H2AZ2, GLUD1, ANKRD17, RPS19, SSR4, LYPLAL1, RPS16, TOMM34, CTSH, FOXK1, RPS5, RPL28, GDI2, DHX16, LARS1, SNRPD3, YTHDF2, DNMT1, NOP58, PSMC2,
GNAI3, PPM1A, OSGEP, ILK, SLC25A13, AP2A2, LARP1, RCN2, SF3A3, RNF20, CORO1B, HK2, VPS35, CACYBP, SND1, MICOS13, FUBP1, PIN1, SYNCRIP, DNAJA4, SEC23B, RPL18, SMCHD1, SNAP23, SMC3,
OLA1, TMEM33, CLPP, MYO18A, RPS4X, TNPO1, VCL, MATR3, ERLIN2, TUBA1B, ACTR2, H1-5, CBL, RPL3, APOBEC3C, PRKCD, DHCR24, IGF2BP1, RFC4, CORO1C, RPS10, PELO, RNH1, TARS2, YWHAG,
EPRS1, EIF3B, ATP5MF, CAPN1, RPL10A, EIF4H, MRPL44, MCM6, NDUFS3, TOP1, RHBDD2, HSPD1, TIMM50, SLC7A5, ALDH1B1, KRT19, SLIRP, NDUFA5, XRCC5, AGK, CELF2, CSNK2B, GOLGA7, BAG2, YWHAQ,
NUCLEOLIN, FAR1, CPSF6, S100A8, CAD, TPM3, LASP1, HAX1, RAB1B, EEF1B2, PDCD6IP, EIF5B, CSNK2A1, GNB1L, ALG1, HSPA9, LDHB, SNRPA1, KRT10, PDHA1, ACACA, SRSF1, PDCD10, RPL38, VCAM1,
IPO7, MACROD1, STXBP3, FSCN1, MACROH2A1, HDAC1, RBM4, PSMD11, SART3, RBM14, COASY, NECAP2, FAU, GLRX3, ATP5F1C, RCC1, KIF2C, CD2AP, EIF4A1, RPS6, PSMA1, VASP, RBBP7, CTTN, ARF6,
PCMT1, NCBP1, SMC4, ARF5, RPS3A, GTF2B, GANAB, PRRC2C, HNRNPA0, RPL19, RPS18, TMPO, ZYX, POLR2H, RPS15, GNB4, GAPDH, LYPLA2, VDAC2, PTPN11, EEF1E1, PPP1CA, TCERG1, CLIC1, BMP2K,
PSMD3, RBBP4, IRS4, PKM, RPS15A, CCT4, FLNB, RPL18A, HNRNPA3, HSP90AB1, RPL13A, SUPT5H, SNAP29, FUS, SLC2A1, SAR1A, TRIM28, CLTA, ZW10, SEC61B, UPF1, PPIL1, SLC25A5, KRT5, TFRC,
LYPLA1, TCP1, EIF4G2, HNRNPL, TK1, QARS, ATP6V1B2, CAPZA1, CPNE1, VIM, ATP5F1B, LETM1, RPL21, RTCB, RCC2, MPP1, PPM1B, BYSL, PLEC, RAN, STAT2, CLIC5, DNAJA1, NAA38, QKI,
AIMP2, SPTBN1, RUVBL1, UBE2S, RPL31, STAT3, NUP188, DDX5, ASNS, PNP, PPP6C, SDF4, MTHFD2, EIF2S1, PABPC1, SLC25A10, COXFA4, STOM, MRTO4, RPL6, NAT10, TUBB3, IGF2BP2, AGFG1, SLC25A6,
HBG1, USP7, BAG6, RTRAF, PIK3R4, RPL7, KRT2, FOXK2, SUB1, SEC31A, MCM3, RPL17, GTF3C6, PPM1G, TUBA1C, HP1BP3, CD63, S100A7, EEF2, USP39, IGF2BP3, LZTR1, PSMB1, TOMM22, UBC,
U2AF1, TIMM23, SNRPA, LMNB1, CCT5, DLD, PPP2R5C, CEPT1, LRPPRC, RPS26, KRT1, STAT5B, ATP1A1, RAE1, ANP32B, STON2, MAT2A, SNRPB, NAA15, EIF6, ETF1, LAGE3, CYB5R3, RPS9, CSNK1D,
RUVBL2, AP2M1, EBNA1BP2, RPS20, PRDX2, PSMB6, TUFM, HBG2, HNRNPM, HSPA5, BLVRB, BZW2, RBMX, PA2G4, SYK, BOLA2, PPP2R1A, SRI, WDR6, AP2S1, AP2B1, NUP214, KRT16, POLDIP2, C8orf33,
COPG2, SSB, ADRM1, RBM12, PES1, DPM1, PARP1, TNNT1, RPS27, TMED10, SDF2L1, DDB1, RPS11, CD4, H2BC11, AFDN, STAT1, ABCE1, GAR1, TIMMDC1, PSMG1, PRKCB, PSMA5, LRBA, SIPA1,
HEATR1, VARS1, ACTBL2, LGALS1, GNAI1, HSPBP1, TIA1, RPLP1, SRSF6, ELAVL1, ARHGEF1, EIF3D, DIMT1, KRT9, OSBPL8, RPS7, SFPQ, HSD17B12, FKBP8, H2BC12L, STT3A, DDX39B, GNB2, CCAR1, ITGA4,
DDX18, DRG1, MCM7, PDIA6, PPP1CB, RSL1D1, TECR, ADAMTSL4, PSMD9, SNRPD1, TUBB, IMMT, KDELR2, UBE2M, PPIH, BROX, GATAD2A, IST1, CAP1, AKR7A2, LDHA, PRKAR1A, RANBP1, PMVK, VPS26A,
VTA1, MDN1, GRB2, NCKAP1, XPOT, KANK2, TKT, EIF5, MAGED2, SEPTIN2, FEN1, EIF4A3, NPM1, ACTC1, ACO2, XPO1, VAMP8, PDHB, PSMC5, JAK1, PPA1, ALDH18A1, PTPN23, PTGES3, COPE,
RAC1, HSPA4, VAPA, RPS8, RPL12, SLC25A19, PFDN2, SLC16A1, UBE2L3, EIF3L, COPB1, DNAJA2, ACTR3, TXN, AKR1C1, PGRMC1, NACA, NDUFS1, H4C6, GTF3C1, SNRNP200, NDUFA2, KRT18, FERMT3, CKAP5,
FARSB, CANX, GCDH, CNBP, STX4, SSRP1, H2AC1, NARS1, ATXN2L, HMGB2, ACLY, SSBP1, MTREX, EIF3E, CSNK1A1, FDFT1, NQO1, PHB2, HYOU1, PSMA4, TARDBP, YWHAH, TRAPPC3, MCM2, AARS1,
NSUN2, RALY, CHD4, RPS24, MCM5, HNRNPDL, RPS21, EEF1D, RPS3, RAB35, SMAP2, MRPS34, HSPG2, HSPH1, HNRNPK, CHMP2A, SLC25A11, EPN1, TUBB4B, DDX21, TOP2A, FAF2, MYH9, RPL11, RPA2,
UTP18, WDR36, MTA1, HSPA1B, PRMT5, TAGLN2, FANCI, SNRPD2, TUBA1A, ACP1, ACSM3, ITGA3, PRDX6, IMPDH2, DAB2, EFTUD2, MRPS28, RPL7A, KPNA2, CDK1, HSPA8, CPSF7, HNRNPH2, GNAI2, HNRNPC,
ILF3, HMGA1, RPN2, GSTK1, MAIP1, ITGB1, TBC1D15, CTSD, IARS1
